Organism: Homo sapiens
Source: ChEA3 tissue library, breast
Content: genes co-expressed with the factor in samples of this tissue

Co-expressed genes (300):
ETV6, NFIX, SRRM1, GPRC5B, ZNF521, NDRG2, MAML2, WASF2, PLEKHG1, TCF7L1, ZFP36L1, FXYD6, CYYR1, TULP3, SSPN, ATF7, SOX10, RERE, NFIB, WWTR1, IGSF10, GATAD2B, CACHD1, SPRY1, ROPN1,
SKI, PDZRN3, SMARCA2, KMT2E, ITGA9, OSBPL1A, MAGI1, KCTD12, RHOJ, FMO2, SOX9, RGL1, KIAA1217, PPP1R12B, DENND2B, CCNI, ARID5B, PELI1, SERPING1, LDB2, MRAS, KIT, VEGFD, GARRE1, CRYAB,
SORBS2, PRELP, MFAP4, BOC, ISM1, HLF, TRIOBP, FILIP1L, FAM13A, LMOD1, PABIR1, SLIT3, ADAMTS5, ARHGEF40, ECRG4, MFGE8, ZBED3, SCAF4, TCN2, PUM1, CREB3L2, CREB5, GNG7, ZNF608, TNN,
PRRC2C, SPEN, PER2, PHACTR4, SASH1, BRD4, NOL4L, SWAP70, EBF1, EGR2, ARHGAP31, CD34, VANGL2, PLSCR4, NFIA, NCOA1, KAZN, VAMP2, SPSB1, PLTP, C1RL, CD302, NFIC, AHDC1, ZNF532,
DNAAF9, ZNF462, BHLHE41, MT-ND1, ZBTB20, PMP22, EPB41L2, CYB5R3, PHF21A, PTPRB, SYNM, HDAC4, OLFML1, SPARCL1, ACTA2, PRDM2, GAS7, PALMD, CREBBP, KDR, TGFBR3, SELENON, MT-ND4L, COL6A6, TBX15,
CPNE2, APOLD1, GSN, AQP1, LHFPL6, MYLK, RGMA, HIC1, MYADM, DAAM2, FOXO3, CTTNBP2NL, S1PR1, SH3PXD2B, OSR1, PNMA8B, HGSNAT, JAM2, VIT, PTN, BICRAL, FOXJ2, LPP, EFNA5, PML,
PDGFD, MPDZ, ZMIZ1, RAB11B, CRTC3, EBF2, ITPKB, RASAL2, PLPP3, KLF2, SERPINF1, MTRNR2L6, CYP7B1, CLMN, DCN, A2M, NCOA6, SERTAD2, EGR1, ATN1, CHL1, C1orf198, SESTD1, SLC5A1, ECM2,
PLAGL1, NTRK2, AFDN, EBF3, CCL14, SSBP3, AUTS2, SAV1, PARVA, TRIM2, IGF1, FBLN5, MED12, ARHGEF10, TEK, PECAM1, TCF4, IRF2BP2, MYH11, S100B, NUP214, ANGPTL2, MT-ND2, CXCL12, FAM222B,
SOBP, ANK2, RBMS3, GLIPR2, ATF3, SUFU, NCK2, KLF9, PTPN14, C1R, LIFR, ARHGAP17, JUN, KLF11, OGN, CALD1, NFAT5, SYNPO2, EP300, NID1, AAK1, OAF, ZFP36, GPATCH8, LIMS2,
ZNF827, GUCY1A1, DEPP1, CX3CL1, ADAM33, DLGAP4, MBNL2, RP5-1052I5.2, GABRP, PLPP1, PADI2, FZD1, CGNL1, ZCCHC24, ZNF502, ADGRL4, MPZL1, MPHOSPH8, CDH5, ROBO4, DIPK2B, CCL15-CCL14, ISLR, FXYD1, EDN3,
COBL, DPYSL2, TBC1D4, KIAA1671, NRP2, ANKRD17, RCAN2, WEE1, PDK4, APBA1, CYB5R2, MEOX1, SPTBN1, ARID1B, ATXN2, CPXM2, ADGRA2, RERGL, ECSCR, CD93, BTNL9, PODN, ARHGEF6, MYL9, SCARA5,
CNN1, IGHA2, TTLL4, PCDH18, RBPMS, CRTAC1, ARHGAP21, ZC3H13, SFT2D2, CNTFR, CFD, CEP68, EDNRB, CLEC3B, IFT54, BCL11A, SETBP1, SRCAP, B3GNT7, DPT, SIRPA, DCHS1, IGF2, RUNX1T1, HOOK3

Transcription factor: TCF7L2 (transcription factor 7 like 2)
